# regulation of receptor biosynthetic process

Organism: Homo sapiens
Source: miEAA, miRPathDB GO Biological process mature

microRNAs (8):
- hsa-miR-130a-3p
- hsa-miR-130b-3p
- hsa-miR-138-5p
- hsa-miR-199a-5p
- hsa-miR-22-3p
- hsa-miR-33a-5p
- hsa-miR-429
- hsa-miR-9-3p
